Organism: Homo sapiens
Source: Harmonizome dataset InterPro Predicted Protein Domain Annotations
Set type: protein domain
Association: protein-protein domain associations by sequence similarity to domain signatures
Measurement: association by computational motif search

Genes (7):
AADAC, AADACL3, AFMID, NCEH1, AADACL4, LIPE, AADACL2

Gene set: Alpha/beta hydrolase fold-3
Link: https://www.ebi.ac.uk/interpro/entry/IPR013094
